EMSY (Homo sapiens): relations recorded in MSigDB transcription factor motif sets

EMSY has its expression controlled by ATF6; BPTF; E2F1; E2F4; E4F1; ELF2; FOXA1; FOXJ1; FOXO4; MYOG; NFE2L1; NKX2-1; NRF1; PAX3; PAX4; RB1; RUNX1; RUNX2; SP1; SRY; TCF3; TFDP1; TFDP2; VDR; YY1.